microRNA: hsa-miR-129-1-3p
Species: Homo sapiens
Database: DIANA-TarBase v9

Targets supported by HITS-CLIP (643):
ABCA2, ABCD2, ABLIM3, ACER3, ACLY, ACSL3, ACTN4, ADCY3, ADGRB3, AFDN, AFTPH, AGAP2, AGPAT3, AGPAT4, AGT, AHCYL1, AIFM3, AKAP12, AKAP9, AKIRIN1, ALDH6A1, ALG13, ANKRD34B, ANKRD50, ANKRD52,
ANLN, AP1G1, APC, APPBP2, APPL2, ARAP2, ARCN1, ARGLU1, ARHGAP11A-SCG5, ARHGAP35, ARHGAP5, ARIH1, ARRDC3, ARSB, ARVCF, ASH1L, ATG3, ATP10D, ATP11B, ATP1A2, ATP6V1B2, ATP6V1G1, ATP6V1G2-DDX39B, ATP8A1, ATRNL1,
ATXN2L, ATXN7, ATXN7L3B, B3GAT1, BACC1, BACE1, BAG3, BAMBI, BASP1, BCKDK, BCL2L13, BICD1, BIRC6, BLOC1S5-TXNDC5, BMP2K, BMPR2, BRD2, BRD4, BRF2, BRINP1, BTBD1, BZW2, C2CD3, CACNA1I, CACNA2D1,
CAMK2B, CAMLG, CAMSAP2, CARS1, CASP10, CBLL1, CCDC88A, CCT4, CCT5, CCT6A, CD93, CDK5, CDKL5, CELF1, CEP78, CHCHD2, CHD5, CHD9, CHDH, CHML, CHTF8, CIRBP, CLASP1, CLCN4, CLPB,
CLTC, CNOT6, CNOT6L, CNPPD1, CNTNAP1, CNTNAP5, COL1A2, COL4A1, COL8A1, COPA, CPD, CRELD1, CRY2, CSMD2, CSPP1, CSTF2T, CTTNBP2, CUL3, CWF19L2, CXXC5, CYB5R1, CYB5R3, CYBRD1, DCAF10, DCAF7,
DDB2, DDX39B, DENND5B, DERPC, DGCR6, DGKI, DHCR24, DHX15, DHX32, DHX38, DIAPH1, DLGAP1, DLGAP4, DMXL2, DNAAF9, DNAJB1, DNAJB11, DNAJC8, DNM1, DNM1L, DNMT3A, DOP1A, DPH1, DTD1, DYNC1H1,
DYNLL2, DYRK2, E4F1, ECM1, EDIL3, EEA1, EFL1, EFNA5, EIF2B3, EIF4E2, EIF4G2, EIF5B, ELAPOR2, EMC8, ENSG00000198211, ENSG00000258653, ENSG00000261459, ENSG00000272741, ENSG00000283149, ENSG00000284776, ENSG00000285779, ENSG00000286001, ENSG00000288550, ENSG00000288894, EPHA7,
ERC2, ERI3, ERLIN2, ERO1A, ETNK1, EVL, EXOC2, EXOC6, FAM117B, FAM168B, FAM219B, FBN1, FBXL17, FBXO28, FBXO30, FECH, FEM1C, FER, FKBP15, FLRT2, FLT1, FN1, FOXN3, FUBP1, FUS,
G3BP1, GAD1, GARNL3, GATAD1, GBF1, GLCE, GLRX, GLUD2, GLYR1, GNPTAB, GOLGA2, GPC1, GPR63, GRB10, GRB2, GRIA3, GRIA4, GRIN2B, GRINA, GRM8, GRSF1, GSTP1, GTF3C1, H2BC21, H2BC4,
H2BC5, H2BC6, HADHA, HDGFL2, HECA, HGF, HIBADH, HIC1, HIF3A, HIPK2, HIVEP2, HIVEP3, HK1, HNRNPR, HNRNPUL1, HOMER1, HOMEZ, HPCA, HPCAL1, HS2ST1, HSD3B7, HSPA2, HSPH1, HUWE1, IDE,
IDH1, IGFBP5, INF2, IQCJ-SCHIP1, ISOC2, ITCH, ITPR1, JAG1, JPH4, KAT14, KAT6A, KAT6B, KCNF1, KCNJ2, KCNMA1, KDM2A, KDM5A, KHK, KIAA0513, KIAA2013, KIDINS220, KIF5A, KIFAP3, KLHL12, KLHL24,
KLHL9, KMT2D, KMT5C, KPNA1, KRAS, KSR2, LAMB1, LANCL2, LASP1, LATS1, LGALS3BP, LINGO2, LMBR1L, LMO4, LPCAT4, LRIG1, LRP1, LRP12, LRPPRC, LRRC57, LRRC8B, LRRTM3, LTBP1, LUC7L3, LZTS1,
MACF1, MACROD2, MADD, MAGI2, MAP1A, MAP1B, MAP2, MAP2K6, MAP3K5, MAP3K7, MAP4, MAP7, MAPRE2, MARCHF6, MBNL2, MBOAT2, MCTS1, MDM2, MED10, MED18, MEMO1, MGAT4A, MLLT1, MLLT6, MRPL35,
MRPL52, MSANTD3-TMEFF1, MTMR7, MTR, MTREX, MTURN, MYEF2, MYH11, MYO1B, N4BP2L2, NALCN, NALF1, NAMPT, NCAM1, NCK2, NCOA1, NCOA5, NDRG3, NDUFS1, NELL2, NFAT5, NISCH, NOL4, NOTCH1, NOTCH3,
NOVA1, NPTN, NR1D2, NRXN1, NRXN2, NSUN3, NUMBL, NUP153, NUP58, OGFOD1, OGT, OLFM3, OPTN, OVCA2, OXSR1, P4HA2, PABPC1, PAK4, PANK3, PARVA, PAWR, PCDHGC4, PCM1, PCNA, PCNP,
PCYT1A, PDE2A, PDZD2, PEX5, PFKM, PGR, PHF20, PHGDH, PHYH, PI4KB, PIAS2, PIEZO1, PIGO, PIK3C3, PIK3R4, PIKFYVE, PINK1, PIP5K1C, PLA2G15, PLCH1, PLEC, PLOD2, PLP1, PLTP, PLXDC2,
PMS2, PNISR, POLK, PPFIA1, PPIF, PPIL2, PPP1CB, PPP1R14C, PPP2R2C, PPP3CA, PPP4R1, PPP6C, PRDM2, PREP, PRKAA2, PRKCB, PRKCSH, PRMT5, PRP4K, PRPF8, PRRC2B, PRRG1, PSMD3, PSRC1, PTCD3,
PTN, PTPN13, PTPN4, PTPRT, PUF60, PURA, PUS7, RAB39B, RAB3C, RAB3IP, RAB5A, RAB5B, RABGAP1, RALY, RALYL, RANGAP1, RAP1B, RAP2A, RAPGEF4, RASAL2, RBFOX1, RBM10, RBM12, RBM38, RBM42,
RBM5, RC3H1, RC3H2, RCHY1, REEP3, RFX3, RGS4, RNF175, RORA, RPAP2, RPE, RRP12, RSF1, RTF1, RUFY3, RXRB, RYBP, RYR2, SASH1, SBNO1, SCG5, SCHIP1, SCN9A, SCRN3, SDHA,
SENP6, SERPING1, SEZ6L2, SF1, SHC1, SIK1, SIK2, SIPA1L1, SIPA1L3, SLC18B1, SLC20A1, SLC25A46, SLC39A1, SLC39A11, SLC43A2, SLC4A4, SLC6A11, SLC7A1, SLC7A8, SLC9A8, SLF2, SLIT2, SLIT3, SMARCC2, SMCHD1,
SMIM14, SNRNP200, SNX11, SNX3, SOCS7, SON, SORBS1, SOX11, SOX4, SPCS3, SPECC1, SPEN, SPON1, SPPL3, SPRED1, SPRY3, SPTAN1, SPTBN1, SRGAP3, SRPK2, SRPRA, SRSF12, SRSF7, SSX2IP, ST8SIA3,
STAMBPL1, STARD4, STEAP4, STK24, STK39, STT3B, STX1B, STX6, STXBP5, SUPT16H, SUPT5H, SUPT6H, SYNE1, SYNE2, SYNRG, TAF2, TAFAZZIN, TAMALIN, TANC2, TBC1D9B, TBCD, TCTN2, THSD7A, TIMM17B, TIMP1,
TLCD5, TM9SF2, TMED9, TMEFF1, TMEM200C, TMEM33, TMEM38A, TMEM59L, TMF1, TNFRSF21, TNPO1, TNR, TOB2, TOMM70, TOP1, TPM4, TPP2, TRAK1, TRAPPC9, TRIM59-IFT80, TRIO, TRIP11, TRPC1, TRPM7, TRRAP,
TRUB1, TSPYL2, TSR3, TTC13, TTC3, TTLL7, TTYH1, TUBB, TXNDC5, TYRO3, UBA1, UBE2V2, UBE3C, UBL4A, UBR1, UBR2, UBR5, UGP2, USP25, USP48, VAPA, VDAC3, VEZT, VPS13B, VPS13D,
VPS36, VPS41, VSTM2A, VSTM2L, WDR26, WDR6, WDR82, WNT5A, WWP1, XKR4, XPO7, XRCC6, YARS1, YIPF3, YPEL5, YTHDF3, ZBTB11, ZBTB34, ZC3H7B, ZDHHC17, ZDHHC20, ZEB2, ZNF17, ZNF205, ZNF207,
ZNF285, ZNF292, ZNF407, ZNF410, ZNF444, ZNF462, ZNF48, ZNF518B, ZNF548, ZNF565, ZNF609, ZNF644, ZNF652, ZNF655, ZNF664, ZNF747, ZNF786, ZSWIM8

Targets supported by Luciferase Reporter Assay, qPCR (1):
BDKRB2
